Organism: Rattus norvegicus
Source: Rat Genome Database disease ontology annotations
Evidence codes: ISO sequence orthology

Genes annotated directly (13):
- Braf (B-Raf proto-oncogene, serine/threonine kinase): ISO from OMIM; ISO from ClinVar PMID:16439621; ISO from ClinVar PMID:16953233; 1 more
- Cdk4 (cyclin-dependent kinase 4): ISO from OMIM; ISO from ClinVar PMID:10398427; ISO from ClinVar PMID:11756559
- Cdkn2a (cyclin-dependent kinase inhibitor 2A): ISO from OMIM; ISO from ClinVar PMID:10070944; ISO from ClinVar PMID:26976419; 14 more
- Marchf9 (membrane associated ring-CH-type finger 9): ISO from ClinVar PMID:28492532
- Mc1r (melanocortin 1 receptor): ISO from OMIM; ISO from ClinVar PMID:10403794; ISO from ClinVar PMID:10631149
- Mitf (melanocyte inducing transcription factor): ISO from OMIM; ISO from ClinVar PMID:10578055; ISO from ClinVar PMID:10587587; 2 more
- Pot1 (protection of telomeres 1): ISO from OMIM; ISO from ClinVar PMID:16199547; ISO from ClinVar PMID:17576681; 1 more
- Stk11 (serine/threonine kinase 11): ISO from OMIM; ISO from ClinVar PMID:10201537; ISO from ClinVar PMID:10780518; 1 more
- Tert (telomerase reverse transcriptase): ISO from OMIM; ISO from ClinVar PMID:15814878; ISO from ClinVar PMID:20871597
- Tp53 (tumor protein p53): ISO from ClinVar PMID:12826609
- Tspan31 (tetraspanin 31): ISO from ClinVar PMID:17576681
- Tyr (tyrosinase): ISO from ClinVar PMID:10766867; ISO from ClinVar PMID:1429711
- Xrcc3 (X-ray repair cross complementing 3): ISO from OMIM

Disease: familial melanoma
Identifier: DOID:6846
Synonyms: CMM; DNS; hereditary cutaneous melanoma; hereditary dysplastic nevus syndrome; MLM
Parent terms: is a melanoma; is a skin melanoma
